cholesterol metabolic process
Xenopus tropicalis, Gene Ontology annotations

The chemical reactions and pathways involving cholesterol, cholest-5-en-3 beta-ol, the principal sterol of vertebrates and the precursor of many steroids, including bile acids and steroid hormones. It is a component of the plasma membrane lipid bilayer and of plasma lipoproteins and can be found in all animal tissues.

Identifier: GO:0008203
Synonyms: cholesterol metabolism
Parent terms: is a sterol metabolic process; is a secondary alcohol metabolic process
Child terms with annotated genes: cholesterol biosynthetic process (18); cholesterol catabolic process (7)
Aspect: biological process
Evidence codes: IBA biological aspect of ancestor; IEA electronic annotation

Genes annotated directly (1):
- cetp (cholesteryl ester transfer protein): acts upstream of or within, IEA | involved in, IBA

Genes annotated directly: acts upstream of or within, IEA (7):
fdxr, lcat, lipe, LOC116412463, sqle, star, XB5992703

Genes annotated directly: involved in, IBA (18):
- apoa5 (apolipoprotein A5)
- apoe (apolipoprotein E)
- LOC116407844
- LOC100496967 (1,25-dihydroxyvitamin D(3) 24-hydroxylase, mitochondrial)
- apof (apolipoprotein F)
- apoa4 (apolipoprotein A4)
- soat1 (sterol O-acyltransferase 1)
- apoa1 (apolipoprotein A-I)
- cyp27c1 (cytochrome P450 family 27 subfamily C member 1)
- cyp24a1 (cytochrome P450 family 24 subfamily A member 1)
- soat2 (sterol O-acyltransferase 2)
- LOC101730739 (sterol O-acyltransferase 2)
- cyp11a1 (cytochrome P450 family 11 subfamily A member 1)
- cyp27a1 (cytochrome P450 family 27 subfamily A member 1 gene 1)
- il17d (interleukin 17D)
- nsdhl (NAD(P) dependent 3-beta-hydroxysteroid dehydrogenase NSDHL)
- LOC101731070
- cyp27a1.3 (cytochrome P450 family 27 subfamily A member 1 gene 3)

Further genes annotated to more specific terms (24):
ch25h, cyp46a1, cyp46a1.2, cyp46a1.3, cyp46a1.4, cyp46a1.6, cyp7a1, dhcr24, dhcr7, ebp, fdft1, hsd17b7, insig1, insig2, lbr, LOC100497262, LOC100497425, LOC100498621, lss, msmo1, mvd, pmvk, sc5d, tm7sf2
